# GOMF_BETA_GALACTOSIDE_CMP_ALPHA_2_3_SIALYLTRANSFERASE_ACTIVITY

Organism: Mus musculus
Source: MSigDB 2026.2.Mm, GO molecular function

beta-galactoside (CMP) alpha-2,3-sialyltransferase activity

Members (5):
- 6430550D23Rik (RIKEN cDNA 6430550D23 gene)
- St3gal1 (ST3 beta-galactoside alpha-2,3-sialyltransferase 1)
- St3gal2 (ST3 beta-galactoside alpha-2,3-sialyltransferase 2)
- St3gal3 (ST3 beta-galactoside alpha-2,3-sialyltransferase 3)
- St3gal4 (ST3 beta-galactoside alpha-2,3-sialyltransferase 4)

Exact source: GO:0003836
